# lysosomal membrane organization

Organism: Danio rerio
Source: Gene Ontology annotations
Aspect: biological process
Evidence codes: IEA electronic annotation

A process that is carried out at the cellular level which results in the assembly, arrangement of constituent parts, or disassembly of a lysosomal membrane. A lysosomal membrane is the lipid bilayer surrounding the lysosome and separating its contents from the cell cytoplasm.

Genes annotated directly (3):
- osbpl10b (oxysterol binding protein-like 10b): involved in, IEA
- osbpl10a (oxysterol binding protein-like 10a): involved in, IEA
- osbpl11 (oxysterol binding protein-like 11): involved in, IEA

Identifier: GO:0097212
Synonyms: lysosomal membrane organisation; lysosome membrane organization
Parent terms: is a membrane organization; part of lysosome organization
